Organism: Rattus norvegicus
Source: Rat Genome Database disease ontology annotations
Evidence codes: ISS sequence or structural similarity

Genes annotated directly (1):
- Cacna1a (calcium voltage-gated channel subunit alpha1 A): ISS from MouseDO

Further genes annotated to more specific terms (41):
- Reln (reelin)
- Scn1b (sodium voltage-gated channel beta subunit 1)
- Ccnd2 (cyclin D2)
- Glud1 (glutamate dehydrogenase 1)
- Scn1a (sodium voltage-gated channel alpha subunit 1)
- Kcnk9 (potassium two pore domain channel subfamily K member 9)
- Gabra1 (gamma-aminobutyric acid type A receptor subunit alpha 1)
- Dgkd (diacylglycerol kinase, delta)
- Cacna2d2 (calcium voltage-gated channel auxiliary subunit alpha2delta 2)
- Prickle1 (prickle planar cell polarity protein 1)
- Htr7 (5-hydroxytryptamine receptor 7)
- Efhc1 (EF-hand domain containing 1)
- Dnm1 (dynamin 1)
- Cacna1h (calcium voltage-gated channel subunit alpha1 H)
- Lgi4 (leucine-rich repeat LGI family, member 4)
- Srpx2 (sushi-repeat-containing protein, X-linked 2)
- Cacng2 (calcium voltage-gated channel auxiliary subunit gamma 2)
- Hspa8 (heat shock protein family A (Hsp70) member 8)
- Kcnq3 (potassium voltage-gated channel subfamily Q member 3)
- Gatm (glycine amidinotransferase)
- Gabrg2 (gamma-aminobutyric acid type A receptor subunit gamma 2)
- Cacng3 (calcium voltage-gated channel auxiliary subunit gamma 3)
- Cacna1a<gry>
- Kcnq2 (potassium voltage-gated channel subfamily Q member 2)
- Hcn1 (hyperpolarization-activated cyclic nucleotide-gated potassium channel 1)
- Grik1 (glutamate ionotropic receptor kainate type subunit 1)
- Sptan1 (spectrin, alpha, non-erythrocytic 1)
- Chd2 (chromodomain helicase DNA binding protein 2)
- Grin2b (glutamate ionotropic receptor NMDA type subunit 2B)
- Gabra6 (gamma-aminobutyric acid type A receptor subunit alpha6)
- Scn2a (sodium voltage-gated channel alpha subunit 2)
- Pcdh19 (protocadherin 19)
- Cntnap2 (contactin associated protein 2)
- Mmp9 (matrix metallopeptidase 9)
- Grin2a (glutamate ionotropic receptor NMDA type subunit 2A)
- Zeb2 (zinc finger E-box binding homeobox 2)
- Gabrb3 (gamma-aminobutyric acid type A receptor subunit beta 3)
- Jrk (Jrk helix-turn-helix protein)
- Rars2 (arginyl-tRNA synthetase 2, mitochondrial)
- Slc2a1 (solute carrier family 2 member 1)
- Tbc1d24 (TBC1 domain family, member 24)

Disease: childhood electroclinical syndrome
An electroclinical syndrome with onset in childhood between one and 12 years of age.
Identifier: DOID:0050704
Parent terms: is a absence epilepsy
Child terms with annotated genes: Lennox-Gastaut syndrome (12); childhood absence epilepsy (21); Landau-Kleffner syndrome (2); benign epilepsy with centrotemporal spikes (12)
